Organism: Macaca mulatta
Source: Gene Ontology annotations
Aspect: biological process
Evidence codes: IEA electronic annotation

Genes annotated directly (2):
- FSCN1 (fascin actin-bundling protein 1): involved in, IEA
- ACTN2 (actinin alpha 2): involved in, IEA

GO term: microspike assembly
Formation of a microspike, a dynamic, actin-rich projection extending from the surface of a migrating animal cell.
Identifier: GO:0030035
Synonyms: microspike biosynthesis; microspike formation
Parent terms: is a plasma membrane bounded cell projection assembly
